GOBP_DEVELOPMENTAL_PROCESS_INVOLVED_IN_REPRODUCTION
Homo sapiens, MSigDB 2026.2.Hs, GO biological process

developmental process involved in reproduction

Exact source: GO:0003006

Members (751):
ABHD2, ACE, ACRBP, ACRV1, ACTL7A, ACTL9, ADAD2, ADAM15, ADAM18, ADAM2, ADAM20, ADAM21, ADAM28, ADAM29, ADAM30, ADAM32, ADAM7, ADCY10, ADCYAP1R1, ADGB, ADGRG1, ADGRG2, AGFG1, AGFG2, AKAP4,
AKAP8, AKR1C3, ALKBH5, ALOX15B, AMH, AMHR2, ANG, ANGPT2, AR, ARMC12, ARMC2, ARMC3, ARRDC5, ASZ1, ATP2B4, AXDND1, AZIN2, BAG6, BASP1, BBOF1, BBS2, BBS4, BCKDK, BCL2L10, BCL2L2,
BIRC3, BMAL1, BMPR1B, BNC1, BOK, BPY2, BPY2B, BPY2C, BRD2, BRDT, BRME1, BSG, BSPH1, BTBD18, C14orf39, C18orf63, C1orf146, C3orf62, CABS1, CABYR, CALR, CASP2, CASP3, CASP8, CATSPER1,
CATSPER2, CATSPER3, CATSPER4, CATSPERB, CATSPERD, CATSPERE, CATSPERG, CATSPERH, CATSPERQ, CATSPERT, CATSPERZ, CBL, CBX2, CBY3, CCDC136, CCDC146, CCDC159, CCDC178, CCDC181, CCDC182, CCDC28A, CCDC34, CCDC38, CCDC42, CCDC62,
CCDC63, CCER1, CCIN, CCNA1, CCNB1, CCND1, CCNI, CCNY, CCNYL1, CCR6, CDK16, CDKL2, CDY1, CDY1B, CDY2A, CDY2B, CDYL, CEBPB, CELF1, CELF4, CENPI, CEP128, CEP131, CEP57, CETN2,
CFAP157, CFAP20, CFAP206, CFAP43, CFAP44, CFAP47, CFAP53, CFAP54, CFAP58, CFAP61, CFAP65, CFAP69, CFAP91, CFAP97D1, CFTR, CGA, CHD5, CHD7, CHN2, CIB1, CIBAR1, CITED2, CLOCK, CNBD2, CNOT9,
CRIP1, CRTAP, CSDE1, CSF1, CSNK2A2, CT55, CTCF, CTCFL, CTNNA1, CTSH, CUL4A, CUL4B, CYLC1, CYLC2, CYP17A1, CYP19A1, CYP26B1, DAZAP1, DAZL, DCAF13, DCAF17, DCANP1, DDB1, DDX25, DDX4,
DDX6, DEAF1, DEDD, DEFB1, DEFB118, DHH, DHX36, DHX37, DIRAS3, DLEC1, DMC1, DMRT1, DMRT2, DMRT3, DMRTA1, DMRTA2, DMRTB1, DNAAF11, DNAH1, DNAH12, DNAH3, DNAH7, DNALI1, DND1, DNHD1,
DNMT3L, DPY19L2, DPY19L2P2, DRC7, DRC9, DSP, DUSP13B, DYNLL1, DZIP1, E2F1, E2F7, E2F8, EDN1, EDNRA, EFCAB9, EIF2B2, EIF2B4, EIF2B5, EIF4G3, EIF5A2, ELL3, ELSPBP1, EOMES, EPC1, EREG,
FAM170A, FAM50A, FAM9A, FAM9B, FAM9C, FBXO47, FER, FGF8, FGF9, FGFR2, FIGLA, FKBP6, FLNA, FMN2, FNDC3A, FNDC8, FOXA3, FOXF2, FOXJ1, FOXJ2, FOXJ3, FOXL2, FSHB, FSHR, FSIP2,
FXR1, GABRB3, GALNTL5, GARIN1A, GARIN1B, GATA1, GATA3, GATA4, GATA6, GCM1, GDF9, GFRA1, GGT1, GHRL, GHSR, GJA1, GK2, GLI1, GMCL1, GMCL2, GNAS, GNRH1, GPX4, GPX5, H1-1,
H1-6, H1-7, H1-9P, H2BC1, H3-4, HAND1, HERC4, HERPUD2, HNF1B, HOATZ, HORMAD1, HOXA10, HOXA11, HOXA13, HOXA9, HOXB13, HOXD13, HSD17B3, HSF2BP, HSF5, HSPA2, HYAL3, IDH1, IFT20, IFT25,
IFT27, IFT81, IFTAP, IGF1, IGF2, IGF2R, IHO1, IL12B, ING2, INHA, INHBA, INHBB, INSL3, INSR, IQCF1, IQCN, IRF2BPL, IRX5, IZUMO3, JAG2, JAM2, KAT5, KAT8, KATNAL1, KDM1B,
KDM2B, KHDRBS1, KIFC1, KIT, KITLG, KLC3, KMT2D, KNL1, KRT9, LARP7, LEP, LGR4, LHB, LHCGR, LHFPL2, LHX1, LRGUK, LRP2, LRRC46, LRRC8A, LRRK2, LSM14B, M1AP, MAEL, MAK,
MAMLD1, MARF1, MAST2, MDK, MEA1, MECP2, MEI4, MEIG1, MEIOC, MEIOSIN, METTL14, METTL3, MIR455, MKKS, MMP14, MMP19, MMP2, MNS1, MORC1, MOS, MOV10, MOV10L1, MSH2, MSH6, MYBL1,
MYCBP, MYCBPAP, NANOS1, NANOS2, NANOS3, NASP, NCOA1, NCOA4, NDP, NDRG3, NECTIN2, NEUROG1, NICOL1, NIPBL, NKX3-1, NLRP14, NME5, NOTCH1, NPAP1, NPHP1, NPM2, NPPC, NPR2, NR0B1, NR2F2,
NR5A1, NR5A2, NRIP1, NSUN7, NTRK1, NUP107, OAZ3, OOSP2, OR7C1, OSBP2, PABPC1L, PABPC4L, PAEP, PAFAH1B1, PAFAH1B2, PAFAH1B3, PARP1, PARP2, PCDH11Y, PCSK4, PDCL2, PDE3A, PDGFRA, PFN4, PGAM2,
PIAS1, PIWIL1, PIWIL2, PIWIL3, PIWIL4, PKD1, PLD6, PLK4, PLN, PMFBP1, PNLDC1, POU4F2, PPARD, PPP1R9B, PRKACA, PRKACG, PRKAG1, PRM1, PRM2, PRMT7, PRNP, PROK2, PRPS1, PRPS1L1, PRSS21,
PSAP, PSMA1, PSMA2, PSMA3, PSMA4, PSMA5, PSMA6, PSMA8, PSMB1, PSMB2, PSMB3, PSMB4, PSMB5, PSMB6, PSMB7, PSME4, PTCH1, PTN, PTPN11, PTPRN, PTTG1, PUM1, PYGO1, QSOX2, RAB13,
RAB24, RAC1, RACGAP1, RARA, RB1, RBM46, RBMY1B, RBP4, RBX1, REC114, REC8, REN, RETN, RFX2, RGS2, RHBDD1, RIMBP3, RIMBP3B, RIMBP3C, RNF2, RNF38, RNF8, ROBO2, ROPN1, ROPN1B,
ROPN1L, ROS1, RPL10A, RPL10L, RPL11, RPL12, RPL13, RPL13A, RPL14, RPL15, RPL17, RPL18, RPL18A, RPL19, RPL21, RPL23, RPL23A, RPL24, RPL27, RPL27A, RPL28, RPL29, RPL3, RPL30, RPL31,
RPL32, RPL34, RPL35, RPL35A, RPL36, RPL37, RPL37A, RPL38, RPL39L, RPL4, RPL41, RPL5, RPL6, RPL7, RPL7A, RPL8, RPL9, RPLP0, RPLP1, RPLP2, RSBN1, RSPH1, RSPH6A, RUVBL1, RXFP2,
SALL1, SASS6, SBF1, SCX, SEC23IP, SELENOF, SEMG1, SEMG2, SEPTIN12, SEPTIN14, SEPTIN4, SERPINA5, SHCBP1L, SHH, SHISA6, SHOC1, SIRT2, SIX4, SKIL, SLC19A2, SLC25A31, SLC26A3, SLC26A6, SLC4A2, SLC71A1,
SLC9A8, SLIT2, SLIT3, SMAD4, SMAD5, SMARCA2, SMARCC1, SNRPA1, SOD1, SOHLH1, SOHLH2, SOX15, SOX3, SOX30, SOX8, SOX9, SPA17, SPACA1, SPACDR, SPAG11B, SPAG17, SPAG4, SPANXA1, SPANXA2, SPANXB1,
SPATA16, SPATA2, SPATA25, SPATA32, SPATA46, SPATA6, SPATA6L, SPATC1L, SPEF2, SPEM1, SPEM3, SPINK2, SPMAP2, SPMIP7, SPO11, SPOCD1, SPP1, SPPL2C, SRD5A1, SRD5A2, SRPK1, SRY, SSMEM1, SSTR1, SSX1,
STAU1, STAU2, STC1, STC2, STK33, STOX2, STRA6, STRA8, STXBP1, SUFU, SULF1, SUN5, SYCE3, SYCP1, SYCP3, TACR3, TBC1D21, TBX3, TCF21, TCF23, TCFL5, TCP11, TCP11X1, TCP11X2, TDRD1,
TDRD12, TDRD5, TDRD6, TDRD7, TDRD9, TDRKH, TDRP, TESK1, TESK2, TESMIN, TEX11, TEX19, TFAP2C, TGFB2, TIFAB, TLE6, TLR9, TMED2, TMEM119, TMEM203, TMEM232, TMPRSS12, TNFAIP6, TNP1, TNP2,
TOPAZ1, TP63, TPGS1, TPPP3, TRIM27, TRIP13, TSGA10, TSKS, TSPY1, TSSK1B, TSSK2, TSSK3, TSSK4, TSSK6, TTC12, TTC21A, TTLL1, TTLL3, TTLL5, TTLL8, TUBA8, TUBB8, TUBG1, TUT4, TUT7,
TXNDC2, TXNDC8, TXNRD3, TYRO3, UBA52, UBE2B, UBR2, USP26, USP9Y, UTF1, VCX, VDAC3, VDR, VEGFA, VPS13B, VPS54, WASHC5, WDR33, WEE2, WFDC2, WNT2B, WNT4, WNT5A, WNT7A, WT1,
XRN2, YBX2, YIF1B, YTHDC2, YTHDF2, YY1, ZAR1, ZAR1L, ZC3H14, ZCWPW1, ZDBF2, ZDHHC5, ZFP42, ZFP57, ZFPM2, ZGLP1, ZMYND12, ZMYND15, ZNF296, ZNF35, ZNF628, ZNF830, ZP3, ZPBP, ZPBP2,
ZSCAN21
